SLC12A7
Homo sapiens, Enrichr library BioPlex 2017

Set type: proteins that physically interact with the named protein or belong to its complex
Resource: http://bioplex.hms.harvard.edu/

Genes (12):
FSHR LGALS8 NMUR2 ZNRF4 LGALS9C SLC17A2 GPR21 PTGIR NRN1 C5AR2 LGALS9 LGALS3
